Relations of Homo sapiens SDCBP2 in MSigDB transcription factor motif sets, through Pathway Commons

SDCBP2 has its expression controlled by AR; FOXF2; FOXN1; MIF; RFX1; ZIC2.